# ZXDA (zinc finger X-linked duplicated A)

Organism: Homo sapiens
Source: ChEA3 tissue library, muscle
Content: genes co-expressed with the factor in samples of this tissue

Co-expressed genes (300):
PPP1R3A, ZYG11B, KLHL31, NR1D2, NR3C2, PPP2R3A, VWA8, ZBTB44, ANO5, SOS2, USP13, PTPN4, TXLNB, FAM185A, ATP8A1, FBXO40, B3GALNT2, ZNF41, ESR1, RMND5A, PPM1A, KIAA0408, MYPN, UBR3, PATJ,
DPP8, SLC49A4, USP24, CIPC, RNF144B, LRRC30, ZFYVE9, SAR1B, ASB14, PYGO1, KIF1B, UBR2, APPL1, CLASP2, CPEB3, MRPS30, FBXW7, SFMBT1, PRKAA2, FHIP1A, NEU3, PCMTD1, RPS6KA3, ASB11, SIX4,
SLCO5A1, HECTD1, EXOC6, NEK10, PCBD2, RBL1, PLCL2, CDKAL1, TBX15, LMOD2, NDUFS1, SLC7A2, USF3, KPNA4, NRAP, EXOC4, CUL5, MYOM2, NXPE3, NEB, ENAM, PPARA, BOLL, ACOX1, MIA2,
KAT2B, FBXO34, ADRB2, SIM1, USP38, CACNA1S, CMYA5, HERC1, FGGY, ZNF25, GCFC2, SPPL2A, MBNL1, AC013461.1, MTMR3, USP25, TDRD3, NAA30, PLCL1, TNKS2, KBTBD12, MYBPC1, LIMCH1, PRKCQ, LRRC2,
FILIP1L, SMARCA2, SP4, FEM1A, PDE4DIP, KLHL24, AOPEP, MTMR10, TPM3, TMCC1, ZFP3, AQP4, ABCB4, CUL4A, ITGB6, REV1, KCNJ2, KLHL27, PHTF2, MYOT, GPHN, RP11-766F14.2, DDI2, ATP1A2, SNX13,
FAF1, ZNF680, PDP1, DAPK2, FSD2, PAIP2B, BICRAL, WDR7, AMPD1, PCM1, PLA2G4C, MPP7, UBE3A, MAP2K6, CACNA2D1, SLC9A2, TMLHE, TAPT1, SYNJ2BP, ADCY2, NAA50, CEP85, CLCN4, F8, CAB39,
KIAA0232, TRDN, LMOD3, NT5C1A, USO1, THRB, CASQ1, DTNA, EPM2A, ZNF17, GTF2IRD2B, MID2, GHR, MTUS1, CLASP1, PRKG1, KIF13A, SLC8A3, TRMT2B, GPBP1L1, C1orf21, COQ7, PPP1R3C, ATG14, AMFR,
PDLIM3, CLPX, RRAGD, ZNF252P, TOGARAM1, PKIA, TBC1D4, PTGR3, CA3, EGF, USP15, IKZF2, TSPYL1, HLF, CCDC43, KLHL33, HOMER2, GPD1L, IDE, PYGM, AC096949.1, OTUD7B, TENT5C, ZNF671, BCL2,
SVIL, AR, ROCK2, ANKRD39, CAMK2G, DNAJC16, FHL1, BCL2L13, FBXO3, FOXN3, RASGRP3, CNOT4, CCSER2, KBTBD2, PPP3CC, ENDOD1, EPHB1, SATB1, CNST, TMEM38B, GUF1, FYTTD1, ETFBKMT, CEP68, KALRN,
DENND2C, PRKAR2A, ANKAR, EYA4, SESN1, RALGAPA2, CEP350, USP47, CLIP1, BRD10, FBXL17, FXR1, ZC3H6, UNC13B, RPP14, FAABTP, SOX6, ZNF658, DIS3L, XK, UBE2G1, TCAIM, ANKRD40, COX15, PRKN,
GIGYF2, SGCG, KLHL8, ZNF33A, ASB8, STARD7, AGBL1, C10orf71, AKAP19, COQ8A, LYRM7, CACNA2D3, LONRF2, RGS9BP, TTC21B, CPED1, PFKM, DEPTOR, DCAF6, OMA1, SLC20A2, TTN, ECPAS, HSDL2, ZXDC,
CLTCL1, ASB4, HIVEP2, PKD1L1, ZC3H12C, RPL3L, MYOZ1, ZNF181, FAN1, AUH, KPNA3, KLHL41, VEZF1, CH17-472G23.4, WWP1, LRRC39, MAPDA, UBXN2A, NUDT19, TMEM131L, VSIG10, AGL, C14orf39, AGTPBP1, RABEP1
